Organism: Homo sapiens
Source: Harmonizome dataset COMPARTMENTS Text-mining Protein Localization Evidence Scores
Set type: cellular component
Association: protein-cellular component associations from automated text-mining of biomedical literature
Measurement: association by text-mining

Genes (10):
RTP4, OPRD1, OPRK1, CYSLTR2, APLNR, OPRM1, ADRA2A, CCR5, GHSR, KNG1

Gene list: g-protein coupled receptor heterodimeric complex
A protein complex that contains two G-protein coupled receptors (GPCRs) of different subtypes. Formation of a GPCR heterodimer may alter the functional property of the GPCR. (Gene Ontology, GO_0038039)
